# GO0030301 cholesterol transport

Organism: Rattus norvegicus
Source: miEAA, miRWalk GO mature

microRNAs (3):
rno-miR-125a-3p, rno-miR-125a-5p, rno-miR-455-5p
